GO term: bundle of His development
Species: Macaca mulatta
Database: Gene Ontology annotations
Description: The process whose specific outcome is the progression of the bundle of His over time, from its formation to the mature structure. The bundle of His is part of the His-Purkinje system that transmits signals from the AV node to the cardiac Purkinje fibers.
Identifier: GO:0003166
Synonyms: atrioventricular bundle development
Parent terms: is a ventricular cardiac muscle tissue development; part of His-Purkinje system development
Child terms with annotated genes: atrioventricular bundle cell differentiation (2)
Aspect: biological process
Evidence codes: IEA electronic annotation

Genes annotated directly (1):
- TBX5 (T-box transcription factor 5): involved in, IEA

Further genes annotated to more specific terms (1):
IRX3
